Organism: Homo sapiens
Source: ChEA3 tissue library, muscle
Content: genes co-expressed with the factor in samples of this tissue

Co-expressed genes (300):
EPM2AIP1, KMT5B, PEX1, YTHDC2, DCUN1D1, CARF, EPC1, UBE3A, ZNF780B, TRIM52, RP11-1023L17.1, NHLRC2, ZNF606, ZNF248, ANKRD26, SEPSECS, ZNF776, AP5M1, PGGT1B, ZNF605, LRIG2, CASD1, TMEM65, DZIP3, CAPN7,
TMEM161B, RNPC3, TOGARAM1, NR2C1, ZNF529, VPS8, QKI, ZDHHC21, VEZT, SUGT1, ZNF594, ZFP30, PCF11, ELF2, ZNF33A, KANSL1L, TRDMT1, CLK4, DOP1A, VPS36, TRMT13, DYRK2, KIAA1143, USP47, BCLAF3,
ICE2, SMAD4, TRIM13, ZNF197, BMPR1A, TTBK2, N4BP2L2, ZNF280D, KRR1, TFDP2, MAPK8, SENP7, ZNF181, ZNF518A, REV1, BKGD, PIAS2, GPBP1L1, UBN2, MFSD11, ZNF546, SNX13, ZDHHC17, MORC3, ADGRA3,
ZFYVE16, ZNF639, ZNF154, RNF103, TMEM168, ZNF875, TUT4, MEF2C, NEMF, ZFAND4, XPO4, ZNF540, CCDC66, NAA25, LRRC7, BRD10, NUDT3, MFN1, IBTK, RICTOR, PTBP2, SPPL2A, ZNF189, DYRK1A, NAA16,
HEMK2, ZNF441, KIAA0232, MTREX, PPP1R9A, ZNF790, SYNJ2BP, PKD2L2, GPATCH2L, ATL2, HCFC2, LCORL, SP4, ZC3H6, PRKG1, XIAP, FBXO25, ZNF638, KRIT1, VPS13A, ZNF345, PDIK1L, ZNF44, ZMAT1, ZNF33B,
TDRD3, DBT, ELK4, KIF27, PNISR, JAK2, RBM12B, C2CD5, DENND1B, DPH6, SCAPER, RBM24, METTL15, PTPN4, ZNF84, CLASP2, ZNF568, PCMTD1, MTNAP1, KLHL24, AMY2B, ANKAR, RBAK, BRWD1, SMIM8,
ARK2N, SSPN, SENP6, MYO9A, USP15, TRIM23, ZNF721, THAP9, ATE1, BMS1P1, CEP95, SMAD1, FSD1L, FANCM, SRGAP3, ANGEL2, CCT6A3P, ZNF253, HDAC9, MTHFD2L, AKAP9, FAM135A, ZNF383, PEX13, THAP5,
ZFP14, OPA1, LCOR, ZBTB37, RSBN1L, PM20D2, PTPRQ, CRBN, SOS2, LTN1, PWWP3B, PIAS1, RMND5A, DICER1, PAFAH1B1, SPAST, HELZ, SCAI, PRKAA2, FOXJ3, RIF1, MNAT1, ZNF680, NHLRC3, EML6,
ABCB4, CCDC91, CNOT6L, QTMAN, NR2C2, PCMTD2, RALGAPA1, PCM1, TTC21B, LNPEP, MBTD1, OTUD4, PIK3CA, HERC2P9, PPP1R1C, ZNF649, TET2, MED13, HIPK3, MTPAP, RAB21, USF3, GAS2, RANBP2, ZNF782,
ZNF507, VPS54, ZBTB44, ZNF573, ABRAXAS1, GANC, ZFP3, ATG2B, ARMC8, GAB1, SLC25A16, CBR4, ZNF577, MMAA, CARD8, PYGO1, GUSBP1, ANO5, GPBP1, MED6, CEP85L, CCDC186, SGCD, BAZ2B, APC,
DNM3, NCOA1, FBXL4, RP11-18B3.2, DCAF16, THAP6, MTX3, LRRC77P, CLASP1, HDIP1, EXOC6, DPP8, ABCC9, MLH3, DENND6A, ZNF510, SCAF8, RCOR3, MARCHF6, ZNF566, CFAP70, RALGAPA1P1, ALG10B, ADAM20, CFL2,
ZNF514, UFL1, METTL25, RBM41, FAM13C, ERCC4, PREPL, ZRANB3, ZNF569, HYCC2, ATOSA, ZNF431, KLHL28, RPS6KB1, TRAF6, KLHL41, ATAD2B, AC024560.3, ATF7IP, AC013461.1, MGA, RNF115, ZMYM2, RP11-504P24.3, C14orf39

Transcription factor: ZBED5 (zinc finger BED-type containing 5)
